Relations of Homo sapiens CLPSL2 in curated interaction databases, through Pathway Commons

CLPSL2 interacts with DVL2 (BioGRID) [PMID 34299191]; UBQLN2 (IntAct/BioGRID) [PMID 32296183].